# Ribonuclease A-domain

Organism: Homo sapiens
Source: Harmonizome dataset InterPro Predicted Protein Domain Annotations
Set type: protein domain
Association: protein-protein domain associations by sequence similarity to domain signatures
Measurement: association by computational motif search

Genes (15):
- ANG (angiogenin)
- EDDM3A (epididymal protein 3A)
- EDDM3B (epididymal protein 3B)
- RNASE1 (ribonuclease A family member 1, pancreatic)
- RNASE10 (ribonuclease A family member 10 (inactive))
- RNASE11 (ribonuclease A family member 11 (inactive))
- RNASE12 (ribonuclease A family member 12 (inactive))
- RNASE13 (ribonuclease A family member 13 (inactive))
- RNASE2 (ribonuclease A family member 2)
- RNASE3 (ribonuclease A family member 3)
- RNASE4 (ribonuclease A family member 4)
- RNASE6 (ribonuclease A family member 6)
- RNASE7 (ribonuclease A family member 7)
- RNASE8 (ribonuclease A family member 8)
- RNASE9 (ribonuclease A family member 9 (inactive))

Link: https://www.ebi.ac.uk/interpro/entry/IPR023412
